GO term: protein-L-isoaspartate (D-aspartate) O-methyltransferase activity
Species: Bos taurus
Database: Gene Ontology annotations
Description: Catalysis of the reaction: S-adenosyl-L-methionine + protein L-beta-aspartate = S-adenosyl-L-homocysteine + protein L-beta-aspartate methyl ester.
Identifier: GO:0004719
Parent terms: is a S-adenosylmethionine-dependent methyltransferase activity; is a protein carboxyl O-methyltransferase activity
Aspect: molecular function
Evidence codes: IBA biological aspect of ancestor; IEA electronic annotation; ISS sequence or structural similarity

Genes annotated directly (3):
- PCMT1 (protein-L-isoaspartate (D-aspartate) O-methyltransferase): enables, IEA; ISS; IBA
- PCMTD1 (protein-L-isoaspartate (D-aspartate) O-methyltransferase domain containing 1): enables, IBA
- PCMTD2 (protein-L-isoaspartate (D-aspartate) O-methyltransferase domain containing 2): enables, IEA; IBA
